Organism: Homo sapiens
Source: Orphanet rare diseases and associated genes

Associated genes (1):
- ACTB (actin beta): disease-causing somatic mutation(s), PMID:28347698

Disease: Becker nevus syndrome
A rare, syndromic, benign, epidermal nevus syndrome characterized by the association of a Becker nevus (i.e. circumscribed, unilateral, irregularly shaped, hyperpigmented macules, with or without hypertrichosis and/or acneiform lesions, occuring predominantly on the anterior upper trunk or scapular region) with ipsilateral breast hypoplasia or other, typically hypoplastic, skeletal, cutaneous, and/or muscular defects, such as pectoralis major hypoplasia, supernumerary nipples, vertebral defects, scoliosis, limb asymmetry, odontomaxillary hypoplasia and lipoatrophy.
Identifier: ORPHA:64755
Parent terms: is a Malformation syndrome with hamartosis; is a Rare genetic nevus; is a Rare nevus; is a Deficient breast volume or number
